Gene set: TG(22:2(13Z,16Z)/16:1(9Z)/18:3(9Z,12Z,15Z))
Species: Homo sapiens
Database: Harmonizome dataset HMDB Metabolites of Enzymes
Link: http://www.hmdb.ca/metabolites/HMDB54424
Set type: metabolite
Association: protein-metabolite associations by manual literature curation
Measurement: association by literature curation

Genes (34):
PNPLA4, LPL, MOGAT1, APOB, MOGAT2, LIPE, APOA1, LIPG, DGAT2, MGLL, CPT1B, P4HB, CETP, MTTP, MOGAT3, APOA5, LIPF, PNLIPRP2, SLC27A1, CES1, LIPA, PNLIP, DGAT1, APOA4, APOC3,
CPT1A, PNPLA3, CEL, CD36, LIPC, APOE, PNLIPRP1, PLB1, CPT2
